pontocerebellar hypoplasia type 1C
Homo sapiens, Rat Genome Database disease ontology annotations

A pontocerebellar hypoplasia type 1 characterized by severe muscle weakness and failure to thrive apparent in the first months of life that has material basis in homozygous or compound heterozygous mutation in the EXOSC8 gene on chromosome 13q13.3.

Identifier: DOID:0112334
Synonyms: EXOSC8-RELATED CONDITION; HYPOMYELINATION WITH SPINAL MUSCULAR ATROPHY AND CEREBELLAR HYPOPLASIA; PCH1C
Parent terms: is a autosomal recessive disease; is a pontocerebellar hypoplasia type 1
Evidence codes: IAGP association of genotype and phenotype

Genes annotated directly (1):
- EXOSC8 (exosome component 8): IAGP from ClinVar; IAGP from OMIM; IAGP from ClinVar PMID:24989451; 2 more
